# carbohydrate:monoatomic cation symporter activity

Organism: Xenopus tropicalis
Source: Gene Ontology annotations
Aspect: molecular function
Evidence codes: IEA electronic annotation

Enables the transfer of a solute or solutes from one side of a membrane to the other according to the reaction: sugar(out) + cation(out) = sugar(in) + cation(in).

Genes annotated directly (2):
- slc5a10 (solute carrier family 5 (sodium/sugar cotransporter), member 10): enables, IEA
- slc5a9 (solute carrier family 5 member 9): enables, IEA

Further genes annotated to more specific terms (7):
slc45a3, slc5a2, LOC100496642, slc23a2, slc45a1, slc45a2, zfyve9

Identifier: GO:0005402
Synonyms: cation/sugar symporter activity; cation:sugar symporter activity
Parent terms: is a carbohydrate transmembrane transporter activity; is a solute:monoatomic cation symporter activity
Child terms with annotated genes: carbohydrate:proton symporter activity (4); D-glucose:sodium symporter activity (1); L-ascorbate:sodium symporter activity (2); sucrose:monoatomic cation symporter activity (4); mannose:sodium symporter activity (1); fructose:sodium symporter activity (1)
